negative regulation of telomere maintenance via telomerase
Homo sapiens, Gene Ontology annotations

Any process that stops, prevents, or reduces the frequency, rate or extent of the addition of telomeric repeats by telomerase.

Identifier: GO:0032211
Synonyms: down regulation of telomere maintenance via telomerase activity; down-regulation of telomere maintenance via telomerase activity; downregulation of telomere maintenance via telomerase activity
Parent terms: is a regulation of telomere maintenance via telomerase; is a negative regulation of telomere maintenance via telomere lengthening; is a negative regulation of DNA biosynthetic process
Regulates: negatively regulates telomere maintenance via telomerase
Aspect: biological process
Evidence codes: IBA biological aspect of ancestor; IC inferred by curator; IDA direct assay; IEA electronic annotation; IGI genetic interaction; IMP mutant phenotype; TAS traceable author statement

Genes annotated directly (22):
- TINF2 (TERF1 interacting nuclear factor 2): involved in, IGI PMID:10581025; IMP (has input TERT) PMID:15133513
- TP53 (tumor protein p53): involved in, IDA PMID:10597287
- PARP3 (poly(ADP-ribose) polymerase family member 3): involved in, TAS (has input TERT) PMID:24528514
- CTC1 (CST telomere replication complex component 1): involved in, IDA PMID:22763445
- TENT4B (terminal nucleotidyltransferase 4B): involved in, IMP (has input RNAcentral:URS00004A7003_9606) PMID:26950371
- TERF2 (telomeric repeat binding factor 2): involved in, IC PMID:15657433; IDA PMID:17055345; IEA
- ACD (ACD shelterin complex subunit and telomerase recruitment factor): involved in, IGI with POT1 PMID:15181449; IMP PMID:15380063; IDA PMID:25172512; IBA
- STN1 (STN1 subunit of CST complex): involved in, IDA PMID:22763445
- GNL3L (G protein nucleolar 3 like): involved in, IMP (has input telomerase holoenzyme complex) PMID:18082603
- HNRNPU (heterogeneous nuclear ribonucleoprotein U): involved in, IMP PMID:18082603
- HNRNPA1 (heterogeneous nuclear ribonucleoprotein A1): involved in, IMP PMID:23935072
- XRN1 (5'-3' exoribonuclease 1): involved in, IC (has input RNAcentral:URS00004A7003_9606) PMID:26950371
- PINX1 (PIN2 (TERF1) interacting telomerase inhibitor 1): involved in, IDA PMID:11701125; IMP PMID:21119197
- EXOSC10 (exosome component 10): involved in, IMP (has input RNAcentral:URS00004A7003_9606) PMID:26950371
- TEN1 (TEN1 subunit of CST complex): involved in, IDA PMID:22763445; IBA
- DCP2 (decapping mRNA 2): involved in, IMP (has input RNAcentral:URS00004A7003_9606) PMID:26950371
- PML (PML nuclear body scaffold): involved in, IMP PMID:19567472
- POT1 (protection of telomeres 1): involved in, IGI with ACD PMID:15181449; IDA PMID:15632080; TAS PMID:17237768
- HNRNPC (heterogeneous nuclear ribonucleoprotein C): involved in, IMP PMID:18082603
- PIF1 (PIF1 5'-to-3' DNA helicase): involved in, IDA PMID:16522649; IDA PMID:23657261; IEA
- NAT10 (N-acetyltransferase 10): involved in, IMP (has input telomerase holoenzyme complex) PMID:18082603
- TERF1 (telomeric repeat binding factor 1): involved in, IGI with TERT PMID:11971978; TAS PMID:16275645; TAS PMID:24389012; IEA

Complexes and other annotated entities (1):
- CST complex: involved in, IDA PMID:22763445; TAS PMID:25172512
